increased kidney tumor incidence
Mus musculus, Mouse Genome Informatics, Mammalian Phenotype annotations of single-gene genotypes

greater than the expected number of tumors originating in the kidney in a given population in a given time period

Identifier: MP:0010294
Synonyms: increased kidney tumour incidence; increased renal tumor incidence; increased renal tumour incidence
Parent terms: is a abnormal kidney morphology; is a increased urinary system tumor incidence
Child terms with annotated genes: increased renal cystadenoma incidence (2); increased renal hamartoma incidence (1); increased renal carcinoma incidence (7)

Genes whose perturbation gives this phenotype (4):
- Flcn (folliculin): Flcn<Gt(RRX115)Byg>/Flcn<+> PMID:19234517
- Hat1 (histone aminotransferase 1): Hat1<tm1.1Mrpa>/Hat1<+> PMID:31290578
- Pcbp4 (poly(rC) binding protein 4): Pcbp4<Gt(D136D11)Wrst>/Pcbp4<Gt(D136D11)Wrst> PMID:26915821; Pcbp4<Gt(D136D11)Wrst>/Pcbp4<+> PMID:26915821
- Tsc2 (TSC complex subunit 2): Tsc2<tm1.1Kido>/Tsc2<+> PMID:18316403

Further genes annotated to more specific terms (7):
Tsc1, Nf2, Rgsc1050, Pkd1, Cdkn2c, Sptbn1, Dkc1
